# Saldino-Mainzer syndrome

Organism: Homo sapiens
Source: Orphanet rare diseases and associated genes

Saldino-Mainzer syndrome is characterised by the association of renal disease, retinal pigmentary dystrophy, cerebellar ataxia and skeletal dysplasia.

Associated genes (2):
- IFT140 (intraflagellar transport 140): disease-causing germline mutation(s), PMID:22503633
- IFT172 (intraflagellar transport 172): disease-causing germline mutation(s), PMID:24140113

Identifier: ORPHA:140969
Parent terms: is a Ciliopathies with major skeletal involvement; is a Genetic cystic renal disease; is a Rare disorder with progressive generalized retinal disorder as a major feature; is a Renal ciliopathy; is a Rare disorder potentially indicated for kidney transplant
